Organism: Rattus norvegicus
Source: TransmiR v3, ChIP-seq

Level 1: binding at a predicted promoter (11):
- rno-let-7i
- rno-mir-208a
- rno-mir-208b
- rno-mir-26b
- rno-mir-297
- rno-mir-3584-1
- rno-mir-3584-2
- rno-mir-6216
- rno-mir-6329
- rno-mir-935
- rno-mir-9a-1

Level 2: binding at a promoter supported by high-throughput data (4):
- rno-mir-195
- rno-mir-21
- rno-mir-30d
- rno-mir-497

Transcription factor: Nr3c1 (nuclear receptor subfamily 3, group C, member 1)
